Organism: Mus musculus
Source: Alliance of Genome Resources curated wild-type expression
Aspect: anatomical structure

Genes expressed here (7):
- Ccn2 (cellular communication network factor 2): (TS27, RNA in situ) PMID:12712324
- Col6a1 (collagen, type VI, alpha 1): (TS24, RNA in situ) PMID:8853993
- Igf2r (insulin-like growth factor 2 receptor): (TS25, RNA in situ) PMID:1319896
- Mfap2 (microfibrillar-associated protein 2): (TS24, RNA in situ) PMID:8262979
- Serpinb2 (serine (or cysteine) peptidase inhibitor, clade B, member 2): (TS28, immunohistochemistry) PMID:8902998
- Thbs2 (thrombospondin 2): (TS23, RNA in situ) PMID:8400410
- Timp2 (tissue inhibitor of metalloproteinase 2): (TS28, RNA in situ) PMID:9285822

Further genes annotated to more specific terms (1):
- Pde11a (phosphodiesterase 11A)

Structure: dermis connective tissue
Identifier: EMAPA:36509
Parent terms: part of dermis
Child terms with annotated genes: dermis adipose tissue (1)
